Caveola
Homo sapiens, Harmonizome dataset COMPARTMENTS Curated Protein Localization Evidence Scores 2025

A membrane raft that forms small pit, depression, or invagination that communicates with the outside of a cell and extends inward, indenting the cytoplasm and the cell membrane. Examples include any of the minute pits or incuppings of the cell membrane formed during pinocytosis. Such caveolae may be pinched off to form free vesicles within the cytoplasm. (Gene Ontology, GO_0005901)

Link: http://amigo.geneontology.org/amigo/term/GO:0005901
Set type: cellular component
Association: protein-cellular component associations by integrating evidence from manual literature curation
Measurement: association by literature curation

Genes (57):
- CAVIN4 (caveolae associated protein 4)
- PTGIS (prostaglandin I2 synthase)
- PACSIN2 (protein kinase C and casein kinase substrate in neurons 2)
- DLC1 (DLC1 Rho GTPase activating protein)
- SLC6A3 (solute carrier family 6 member 3)
- TFPI (tissue factor pathway inhibitor)
- CAV1 (caveolin 1)
- PLVAP (plasmalemma vesicle associated protein)
- CLN3 (CLN3 lysosomal/endosomal transmembrane protein, battenin)
- EHD2 (EH domain containing 2)
- KIF18A (kinesin family member 18A)
- FLOT2 (flotillin 2)
- PLPP2 (phospholipid phosphatase 2)
- CAVIN1 (caveolae associated protein 1)
- CAVIN3 (caveolae associated protein 3)
- CAVIN2 (caveolae associated protein 2)
- ADTRP (androgen dependent TFPI regulating protein)
- FZR1 (fizzy and cell division cycle 20 related 1)
- HCK (HCK proto-oncogene, Src family tyrosine kinase)
- ENTPD1 (ectonucleoside triphosphate diphosphohydrolase 1)
- NANOS3 (nanos C2HC-type zinc finger 3)
- CORO1C (coronin 1C)
- POPDC1 (popeye domain cAMP effector 1)
- SRC (SRC proto-oncogene, non-receptor tyrosine kinase)
- MYOF (myoferlin)
- ATP2B4 (ATPase plasma membrane Ca2+ transporting 4)
- RANGRF (RAN guanine nucleotide release factor)
- MAPK1 (mitogen-activated protein kinase 1)
- SELE (selectin E)
- PLPP1 (phospholipid phosphatase 1)
- SCN5A (sodium voltage-gated channel alpha subunit 5)
- IRS1 (insulin receptor substrate 1)
- CAV2 (caveolin 2)
- INSR (insulin receptor)
- HDAC6 (histone deacetylase 6)
- KCNMA1 (potassium calcium-activated channel subfamily M alpha 1)
- CDH13 (cadherin 13)
- MAPK3 (mitogen-activated protein kinase 3)
- LRRK2 (leucine rich repeat kinase 2)
- LRP8 (LDL receptor related protein 8)
- ADCY8 (adenylate cyclase 8)
- CAV3 (caveolin 3)
- PTCH1 (patched 1)
- TGFBR2 (transforming growth factor beta receptor 2)
- ASAH2 (N-acylsphingosine amidohydrolase 2)
- FLOT1 (flotillin 1)
- FXYD1 (FXYD domain containing ion transport regulator 1)
- MLC1 (modulator of VRAC current 1)
- F2R (coagulation factor II thrombin receptor)
- SMPD2 (sphingomyelin phosphodiesterase 2)
- SORBS1 (sorbin and SH3 domain containing 1)
- CD320 (CD320 molecule)
- SCARB1 (scavenger receptor class B member 1)
- CBL (Cbl proto-oncogene)
- CD36 (CD36 molecule (CD36 blood group))
- JAK2 (Janus kinase 2)
- AKAP6 (A-kinase anchoring protein 6)
